decreased dendritic spine density
Rattus norvegicus, Rat Genome Database, Mammalian Phenotype annotations

decrease in the number of dendritic spines in a given cross-sectional area of a dendrite

Identifier: MP:0020508
Parent terms: is a abnormal dendritic spine density

Genes whose perturbation gives this phenotype (1):
- Elovl4 (ELOVL fatty acid elongase 4): PMID:32780351
